# transport vesicle

Organism: Aspergillus nidulans FGSC A4
Source: Gene Ontology annotations
Aspect: cellular component
Evidence codes: IBA biological aspect of ancestor; IEA electronic annotation

Any of the vesicles of the constitutive secretory pathway, which carry cargo from the endoplasmic reticulum to the Golgi, between Golgi cisternae, from the Golgi to the ER (retrograde transport) or to destinations within or outside the cell.

Genes annotated directly (2):
- ANIA_01280 (putative VPS9 domain protein): is active in, IBA
- exo84: located in, IEA

Further genes annotated to more specific terms (20):
- ANIA_00706 (protein usoA)
- ANIA_01973 (v-SNARE protein VTI1)
- ANIA_02050 (clathrin light chain CLC1)
- ANIA_03029 (putative AP-1 adaptor complex subunit beta)
- ANIA_03080 (Sec23/Sec24 family protein)
- ANIA_03122 (ChAPs family protein)
- ANIA_04207 (AP-1 complex subunit gamma)
- ANIA_04463 (clathrin heavy chain)
- ANIA_05950 (putative AP-2 adaptor complex subunit beta)
- ANIA_07682 (AP-1 complex subunit sigma)
- ANIA_08710 (putative chitin biosynthesis protein (Chs5))
- ANIA_08795 (AP-1 complex subunit mu)
- cds1 (phosphatidate cytidylyltransferase)
- sar1 (Arf family GTPase sarA)
- sec13 (GTPase-activating protein SEC13)
- sec16 (COPII coat assembly protein SEC16)
- sec23 (GTPase-activating protein SEC23)
- sec24
- sec31 (protein sec31)
- vma21

Identifier: GO:0030133
Synonyms: constitutive secretory pathway transport vesicle
Parent terms: is a cytoplasmic vesicle; part of endomembrane system
Child terms with annotated genes: trans-Golgi network transport vesicle (9); transport vesicle membrane (17); exocytic vesicle (1)
